# Asthma

Organism: Mus musculus
Source: miEAA, KEGG mature

microRNAs (17):
- mmu-miR-15a-5p
- mmu-miR-466l-3p
- mmu-miR-466d-3p
- mmu-miR-27a-3p
- mmu-let-7e-5p
- mmu-miR-466e-3p
- mmu-miR-351-5p
- mmu-miR-296-3p
- mmu-miR-298-5p
- mmu-miR-16-5p
- mmu-let-7a-5p
- mmu-miR-297b-3p
- mmu-miR-19a-3p
- mmu-miR-467g
- mmu-miR-466a-3p
- mmu-miR-125b-5p
- mmu-miR-125a-5p
